Relations of Homo sapiens WDR31 in curated interaction databases, through Pathway Commons

WDR31 interacts with CASP6 (IntAct) [PMID 32814053]; COMT (IntAct) [PMID 32814053]; HIP1 (IntAct) [PMID 32814053]; LAMP2 (IntAct) [PMID 32814053]; NUDC (IntAct) [PMID 25036637]; UBB (IntAct) [PMID 32814053].